Organism: Homo sapiens
Source: Harmonizome
Sets of genes/proteins extracted from pathway figures in research publications using optical character recognition, updated for 2024

## PMC10928970__F1
BRAF gene signaling pathway (Pathway Figure Optical Character Recognition, )
Genes: ARAF, BRAF, EGF, EGFR, HRG

## PMC3033586__F3
Hypothetical scheme for bacteria-regulated intestinal stem cells and tumorigenesis (Pathway Figure Optical Character Recognition, )
Genes: APC, LORICRIN, PTEN

## PMC10647767__F4
Developments in Genetics: Better Management of Ovarian Cancer Patients (Pathway Figure Optical Character Recognition, )
Genes: APC, CTNNB1, RHO

## PMC1082717__F1
The mTOR pathway and the potential intersection with LMP2A-activated PI3-kinase/Akt signaling (Pathway Figure Optical Character Recognition, )
Genes: CCND1, EIF4E, HIF1A, MTOR, MYC, ODC1

## PMC11211685__F4
Fusarium mycotoxins: The major food contaminants (Pathway Figure Optical Character Recognition, )
Genes: TRA, TRO, TST, ZEB1, ZEB2

## PMC10886582__F3
Pathways related to activation of pyroptosis (Pathway Figure Optical Character Recognition, )
Genes: GSDMD, NLRP1, NLRP3

## PMC2845723__F2
The bile salt synthetic pathway (Pathway Figure Optical Character Recognition, )
Genes: CYP27A1, CYP7A1, HSD3B7

## PMC10218028__F2
SNPs affecting NET formation (Pathway Figure Optical Character Recognition, )
Genes: KIF26B, MPO, SYK, TMPRSS13, TNFAIP3

## PMC1351030__F8
Krüppel-like factor 5 mediates the transforming activity of oncogenic H-Ras. (Pathway Figure Optical Character Recognition, )
Genes: CCND1, EGR1, HRAS, KLF5

## PMC2662567__F3
Genetic and neurobiologic compass points toward common signaling dysfunctions in autism spectrum disorders (Pathway Figure Optical Character Recognition, )
Genes: MTOR, NF1, PLAUR, PTEN, RHEB, SERPINE1

## PMC2633398__F9
An epistatic pathway and genetic model for replication slowing in fission yeast (Pathway Figure Optical Character Recognition, )
Genes: CDS1, DMC1, MUS81, RAD51, SFR1, SWI5

## PMC2556866__F1
Telomere structure and DSB processing (Pathway Figure Optical Character Recognition, )
Genes: ATR, RAD51, RAD52

## PMC11040302__F1
Application of artificial hibernation technology in acute brain injury (Pathway Figure Optical Character Recognition, )
Genes: CD163, MYD88, RBM3, TLR4

## PMC10472646__F1
Targeting ubiquitin specific proteases (USPs) in cancer immunotherapy: from basic research to preclinical application (Pathway Figure Optical Character Recognition, )
Genes: ABCB1, CCDC6, CTLA4, DNMT1, FOXP3, USP7

## PMC120784__F8
Outline of the cell integrity pathway (Pathway Figure Optical Character Recognition, )
Genes: MID2, ROM1

## PMC10605590__F7
The potential non-genomic P4 action in colorectal cancer (Pathway Figure Optical Character Recognition, )
Genes: CXCR1, NENF, PGR, PGRMC2, SERBP1

## PMC2820251__F2
Innate immune evasion strategies of influenza viruses (Pathway Figure Optical Character Recognition, )
Genes: ISG15, JAK1, STAT1, STAT2, TYK2

## PMC11120013__F2
Comparing Redox and Intracellular Signalling Responses to Cold Plasma in Wound Healing and Cancer (Pathway Figure Optical Character Recognition, )
Genes: CAT, CP, EGF, HBEGF, KEAP1, NQO1

## PMC2697682__F1
Interaction of AEA with CB and TRPV1 receptors and its metabolism by FAAH and COX-2 (Pathway Figure Optical Character Recognition, )
Genes: MT-CO1, FAAH, TRPV1

## PMC11274515__F3
Various natural compounds (EGCG, emodin, quercetin and crocin) inhibit HCC through interconnected signaling pathways (Pathway Figure Optical Character Recognition, )
Genes: MTOR, TNF

## PMC2895370__F1
TLR4 signaling: The MyD88-dependent pathway through PDCD4 (Pathway Figure Optical Character Recognition, )
Genes: MYD88, PDCD4, TLR4

## PMC10153444__F2
Contribution of the dihydropyrimidinase-like proteins family in synaptic physiology and in neurodevelopmental disorders (Pathway Figure Optical Character Recognition, )
Genes: CDK5, FYN, SEMA3A

## PMC10376142__F1
Cancer Drug Delivery Systems Using Bacterial Toxin Translocation Mechanisms (Pathway Figure Optical Character Recognition, )
Genes: ANTXR1, FURIN

## PMC2736203__F2
Impact of a mixed microbial challenge on cell cycle control in HIGK (Pathway Figure Optical Character Recognition, )
Genes: ATM, ATR, OXT, PCNA

## PMC2679052__F7
Diagram summarizing differences in expression of interaction genes enriched within the KEGG p53 signaling pathway, and possible interactions of corresponding proteins with the androgen receptor (Pathway Figure Optical Character Recognition, )
Genes: AKT1, CCND1, CDKN1A, PTEN

## PMC10572466__F6
Schematic drawing illustrating the action mechanisms underlying the effects of baicalin on cytoskeleton rearrangement induced by PVL in BMECs (Pathway Figure Optical Character Recognition, )
Genes: LIMK1, LIMK2, RHOA, ROCK2

## PMC10385954__F13
Putative mechanism of artemisinin neuroprotective action against 6-OHDA and MPP+-induced neuronal injury (Pathway Figure Optical Character Recognition, )
Genes: FYN, GRB2, SRC

## PMC11276987__F4
Unfolded protein response signaling with their regulating microRNAs (Pathway Figure Optical Character Recognition, )
Genes: ATF4, ATF6, EIF2A, TRAF2, XBP1

## PMC1569532__F1
Different types of regulatory T cells (Pathway Figure Optical Character Recognition, )
Genes: CD28, CD4, FOXP3, ITCH

## PMC11055934__F1
Depicts the eicosanoid inflammatory pathway (Pathway Figure Optical Character Recognition, )
Genes: MT-CO2, CYP2C8, CYP4A11, EPHX2, GC, PTGIS


Collection: PFOCR Pathway Figure Associations 2024
